Organism: Homo sapiens
Source: Harmonizome dataset HMDB Metabolites of Enzymes
Set type: metabolite
Association: protein-metabolite associations by manual literature curation
Measurement: association by literature curation

Genes (34):
- LIPC (lipase C, hepatic type)
- APOA4 (apolipoprotein A4)
- PNLIPRP2 (pancreatic lipase related protein 2 (gene/pseudogene))
- MOGAT2 (monoacylglycerol O-acyltransferase 2)
- MGLL (monoglyceride lipase)
- CETP (cholesteryl ester transfer protein)
- CPT1B (carnitine palmitoyltransferase 1B)
- DGAT1 (diacylglycerol O-acyltransferase 1)
- APOA1 (apolipoprotein A1)
- PNPLA3 (patatin like domain 3, 1-acylglycerol-3-phosphate O-acyltransferase)
- CPT2 (carnitine palmitoyltransferase 2)
- CD36 (CD36 molecule (CD36 blood group))
- CPT1A (carnitine palmitoyltransferase 1A)
- P4HB (prolyl 4-hydroxylase subunit beta)
- PNPLA4 (patatin like domain 4, phospholipase and triacylglycerol lipase)
- APOE (apolipoprotein E)
- LPL (lipoprotein lipase)
- APOA5 (apolipoprotein A5)
- MOGAT3 (monoacylglycerol O-acyltransferase 3)
- PNLIPRP1 (pancreatic lipase related protein 1)
- PLB1 (phospholipase B1)
- SLC27A1 (solute carrier family 27 member 1)
- APOC3 (apolipoprotein C3)
- CEL (carboxyl ester lipase)
- LIPA (lipase A, lysosomal acid type)
- APOB (apolipoprotein B)
- DGAT2 (diacylglycerol O-acyltransferase 2)
- PNLIP (pancreatic lipase)
- LIPE (lipase E, hormone sensitive type)
- MOGAT1 (monoacylglycerol O-acyltransferase 1)
- LIPF (lipase F, gastric type)
- LIPG (lipase G, endothelial type)
- CES1 (carboxylesterase 1)
- MTTP (microsomal triglyceride transfer protein)

Gene set: TG(18:1(11Z)/22:2(13Z,16Z)/20:5(5Z,8Z,11Z,14Z,17Z))
Link: http://www.hmdb.ca/metabolites/HMDB49509
